Organism: Homo sapiens
Source: DGIdb

Targets (4):
- ABCG2 (ATP binding cassette subfamily G member 2 (JR blood group)): PharmGKB
- CACNA1S (calcium voltage-gated channel subunit alpha1 S): PharmGKB
- OPRM1 (opioid receptor mu 1): PharmGKB
- RYR1 (ryanodine receptor 1): PharmGKB

Compound: volatile anesthetics
